Organism: Xenopus laevis
Source: Gene Ontology annotations
Aspect: biological process
Evidence codes: IEA electronic annotation; ISS sequence or structural similarity

Genes annotated directly (1):
- slc7a6.L: acts upstream of or within, ISS

Genes annotated directly: acts upstream of or within, IEA (4):
- slc7a5.L (solute carrier family 7 member 5 L homeolog)
- slc7a5.S (solute carrier family 7 member 5 S homeolog)
- slc7a8.L (solute carrier family 7 member 8 L homeolog)
- slc7a8.S (solute carrier family 7 member 8 S homeolog)

Further genes annotated to more specific terms (5):
ctns.L, slc32a1.S, slc38a7.L, slc7a11.L, slc7a11.S

GO term: neutral amino acid transport
The directed movement of neutral amino acids, amino acids with no net charge, into, out of or within a cell, or between cells, by means of some agent such as a transporter or pore.
Identifier: GO:0015804
Parent terms: is a amino acid transport
Child terms with annotated genes: beta-alanine transport (1); asparagine transport (1); L-glutamine transport (1); L-cystine transport (3); glycine transport (1)
